FNBP1L (Homo sapiens): relations recorded in MSigDB transcription factor motif sets

FNBP1L has its expression controlled by ATP12A; GATA4; GTF3A; HNF1A; IL10; IRF8; KAT2B; LEF1; MAZ; TCF3; TGIF1; ZEB1.